SW954
Homo sapiens, Harmonizome dataset GDSC Cell Line Gene Expression Profiles

disease: squamous cell carcinoma (Cell Line Ontology, CLO_0009204)

Set type: cell line
Association: gene-cell line associations by differential expression of gene across cell lines
Measurement: gene expression by microarray

High expression (111):
FMO4 CCN6 CLCA4 SCPEP1 PPP1R12B SCGB1A1 METAP1 MSMB HSD17B3 CLCA2 PPP1CA GSTP1 NAA40 DUSP11 TMEM134 NCK1 INPP1 IDO1 KDM2A TLR3 APOBEC3A MPPED2 ERAP1 DUOX2 FGF1
BTN3A3 KLK13 ARSF LGALS7 GPR87 CROT PRKCI AIP DIPK1A FZD10 IQCK CNGA1 IL33R KRT15 TNFSF10 MMP12 ASCC3 LY6D MMP13 EGFL6 OLFM4 MORC3 CLDN1 RHCG KRT4
PTAFR RTP4 MR1 SRD5A3 PADI3 CXCL6 ACE2 SLC39A2 NDUFV1 PLAAT4 MYO1B LGALS8 TLR5 KIAA0513 POLD4 DLK2 STARD5 DDB2 DAAM1 KCNG2 UBA6 SULT1E1 UBE2D1 COX8A DEFB1
PITPNM1 SAMD9 RPS6KB2 MARK2 RAD9A DST SSH3 OAT MMP10 TRAFD1 GTF2F2 ZC3H12A DUOX1 CREB1 FAT2 SLC12A6 ANXA2P3 ALDH7A1 SLC15A2 CYP4B1 TREH CLDN8 DHRS9 KRT13 TNNI2
RNF141 SERPINB13 HCAR3 IVL HADHB FADD CX3CL1 TLR1 TMPRSS11D FAIM CP

Low expression (194):
PTDSS2, TM7SF2, SHPK, CDH22, INPPL1, THAP12, DHX34, HYOU1, DDX6, RNMT, ZPR1, FKBP2, DGKD, CHKA, DENND4B, IRF2BP1, PCSK7, MRAS, EPN1, TSPYL2, RUNDC3A, TAFAZZIN, HMBS, TNFRSF10C, TRMT112,
NDUFS8, TUSC2, NXF1, FICD, LEFTY2, TWF2, DFFB, MAST2, LPIN2, TESK1, B3GAT3, KIAA1654, CD96, ARL2, PAM16, MRPL2, GAB2, RBM6, ACAA2, VASH2, HCN2, GANAB, LOC157562, RSAD1, NSUN5P1,
USP19, IP6K1, ASIP, UBE2O, AAAS, PHLPP2, AXIN1, SMAD4, RAG1, RBM15B, TIMM10, CPLX2, MTMR8, RAD54L2, COL11A2, DPF2, RARA, SERGEF, NPY5R, ATP2B1, MEN1, NXPE3, PTGDR2, SEH1L, MBD1,
SLC2A11, GJC2, MEX3C, SLA, ME2, MEF2D, SOX12, SEMA3B, MKRN2, EFNA3, MBD2, SF1, KCNA10, MRPL49, KMT2D, COA4, DHODH, SRPRA, NCKIPSD, ITIH4, DPAGT1, HNF4A, USP36, FAU, DXO,
C2CD2L, DPYSL2, E2F4, AMPH, GYPC, INTS5, CSH2, NECAB3, TEX11, ADAM3A, CLPB, HDC, MAN1C1, ARIH2, IQCC, ZBTB5, OPRL1, SUPT5H, OXSR1, NLK, NOX5, SGCE, GRIN2C, NGLY1, VAPA,
GNG7, ZNF287, TBC1D5, NBEA, ATP5MG, ACLY, GDPD5, L3MBTL1, ZNF749, TRPV2, GUCY1A1, DSPP, PRKAR2B, OSBP, TMX2, PADI4, EPHB1, TIMM17B, USP14, ADRA2C, PDE12, EMD, PPME1, PPP2R3B, GMEB2,
ZNF14, SLC17A4, UNC119, ADAMTS5, SAC3D1, F7, UBR4, DCP1A, GOLGA8A, GARS1, RNF123, KMT2A, POLR2G, RNFT2, POLI, RAB6A, STX11, WDR74, MAP4K1, YARS1, VAMP2, MRPL20, RGS5, PPP2R5B, DDX10,
TMA7, FCAR, ING1, NXPH4, SSRP1, ATXN2L, DDR2, H1-3, ORAI2, USF2, PRKN, CELA3A, DCAF4, ZNF767P, SYNGR4, SNX15, RBM10, MC2R, SLC25A38
